zona limitans intrathalamica
Danio rerio, Alliance of Genome Resources curated wild-type expression

The border between the dorsal and ventral thalamus.

Identifier: ZFA:0001344
Synonyms: zli
Parent terms: is a anatomical entity; is a anatomical line; part of thalamus
Child terms with annotated genes: mid diencephalic organizer (6)
Aspect: zebrafish anatomy

Genes expressed here (24):
- hhip (hedgehog interacting protein): (Pharyngula:Prim-5, RNA in situ) PMID:19540935
- dbx1a (developing brain homeobox 1a): (Pharyngula:Prim-5, RNA in situ) PMID:16452095; (Pharyngula:Prim-15, RNA in situ) PMID:16452095; 2 more
- cyp19a1b (cytochrome P450 family 19 subfamily A member 1b): (Juvenile:Days 45-89, immunohistochemistry) PMID:17937394; (Juvenile:Days 30-44, immunohistochemistry) PMID:17937394
- htr1ab (5-hydroxytryptamine receptor 1A b): (Adult, RNA in situ) PMID:18839395
- ptch1 (patched 1): (Pharyngula:Prim-5, RNA in situ) PMID:24462977; (Pharyngula:Prim-5, RNA in situ) PMID:28619821; 1 more
- slco1c1 (solute carrier organic anion transporter family, member 1C1): (Adult, RNA in situ) PMID:31797746
- anos1b (anosmin 1b): (Adult, RNA in situ) PMID:22472058
- anos1a (anosmin 1a): (Adult, RNA in situ) PMID:22472058
- id1 (inhibitor of DNA binding 1, HLH protein): (Adult, RNA in situ) PMID:26107416
- id3 (inhibitor of DNA binding 3): (Adult, RNA in situ) PMID:26107416
- bmp1a (bone morphogenetic protein 1a): (Pharyngula:Prim-5, RNA in situ) PMID:16824737
- lmx1bb (LIM homeobox transcription factor 1, beta b): (Hatching:Long-pec, RNA in situ) PMID:22180728
- irx7 (iroquois homeobox 7): (Pharyngula:Prim-5, RNA in situ) PMID:16217788
- gli1 (GLI family zinc finger 1): (Pharyngula:Prim-5, RNA in situ) PMID:38378191
- id2a (inhibitor of DNA binding 2a): (Adult, RNA in situ) PMID:26107416
- wnt3 (wingless-type MMTV integration site family, member 3): (Pharyngula:Prim-5, RNA in situ) PMID:19452545; (Pharyngula:Prim-15, RNA in situ) PMID:19452545
- irx5a (iroquois homeobox 5a): (Pharyngula:Prim-5, RNA in situ) PMID:16217788
- hes1 (hes family bHLH transcription factor 1): (Pharyngula:Prim-5, RNA in situ) PMID:19903880; (Pharyngula:Prim-15, RNA in situ) PMID:19903880
- id4 (inhibitor of DNA binding 4): (Adult, RNA in situ) PMID:26107416
- shhb (sonic hedgehog signaling molecule b): (Pharyngula:High-pec, RNA in situ) PMID:16452095; (Pharyngula:Prim-5, RNA in situ) PMID:16452095; 1 more
- ptch2 (patched 2): (Pharyngula:Prim-15, RNA in situ) PMID:16452095; (Pharyngula:Prim-5, RNA in situ) PMID:21115611; 3 more
- foxa2 (forkhead box A2): (Pharyngula:Prim-5, RNA in situ) PMID:33717417; (Pharyngula:Prim-5, RNA in situ) PMID:21115611; 1 more
- shha (sonic hedgehog signaling molecule a): (Hatching:Long-pec, RNA in situ) PMID:16217788; (Hatching:Long-pec, RNA in situ) PMID:16452095; 23 more
- otx2b (orthodenticle homeobox 2b): (Pharyngula:Prim-15, RNA in situ) PMID:17670791

Further genes annotated to more specific terms (2):
wnt3a, wnt8b
